Organism: Homo sapiens
Source: miEAA, miRWalk GO mature

microRNAs (98):
hsa-let-7a-5p, hsa-let-7d-5p, hsa-miR-1-3p, hsa-miR-101-3p, hsa-miR-103a-3p, hsa-miR-106a-5p, hsa-miR-106b-5p, hsa-miR-107, hsa-miR-10a-5p, hsa-miR-1229-3p, hsa-miR-124-3p, hsa-miR-125a-5p, hsa-miR-125b-5p, hsa-miR-126-3p, hsa-miR-128-3p, hsa-miR-1292-5p, hsa-miR-1296-5p, hsa-miR-1307-3p, hsa-miR-130b-5p, hsa-miR-133a-3p, hsa-miR-134-5p, hsa-miR-135a-5p, hsa-miR-135b-5p, hsa-miR-137-3p, hsa-miR-140-5p,
hsa-miR-141-3p, hsa-miR-143-3p, hsa-miR-145-5p, hsa-miR-146b-3p, hsa-miR-147a, hsa-miR-148a-3p, hsa-miR-149-5p, hsa-miR-150-5p, hsa-miR-152-3p, hsa-miR-155-5p, hsa-miR-15a-5p, hsa-miR-15b-5p, hsa-miR-16-5p, hsa-miR-17-5p, hsa-miR-181b-5p, hsa-miR-186-5p, hsa-miR-18a-3p, hsa-miR-191-5p, hsa-miR-192-5p, hsa-miR-195-5p, hsa-miR-19b-1-5p, hsa-miR-200b-3p, hsa-miR-200c-3p, hsa-miR-204-5p, hsa-miR-205-5p,
hsa-miR-20a-5p, hsa-miR-20b-5p, hsa-miR-21-5p, hsa-miR-210-3p, hsa-miR-215-5p, hsa-miR-24-3p, hsa-miR-25-3p, hsa-miR-26b-5p, hsa-miR-27a-3p, hsa-miR-29a-3p, hsa-miR-29b-3p, hsa-miR-29c-3p, hsa-miR-302d-3p, hsa-miR-30a-5p, hsa-miR-30b-5p, hsa-miR-32-5p, hsa-miR-328-3p, hsa-miR-330-3p, hsa-miR-335-5p, hsa-miR-34a-5p, hsa-miR-34b-3p, hsa-miR-34b-5p, hsa-miR-361-5p, hsa-miR-372-3p, hsa-miR-373-3p,
hsa-miR-375-3p, hsa-miR-378a-3p, hsa-miR-383-5p, hsa-miR-424-5p, hsa-miR-454-3p, hsa-miR-484, hsa-miR-503-5p, hsa-miR-504-5p, hsa-miR-505-5p, hsa-miR-520g-3p, hsa-miR-520h, hsa-miR-605-5p, hsa-miR-615-3p, hsa-miR-615-5p, hsa-miR-633, hsa-miR-7-5p, hsa-miR-744-5p, hsa-miR-877-5p, hsa-miR-9-5p, hsa-miR-92a-3p, hsa-miR-92b-3p, hsa-miR-93-5p, hsa-miR-935

microRNA set: GO0051781 positive regulation of cell division
